Organism: Homo sapiens
Source: Enrichr library GeDiPNet 2023
Set type: genes associated with a disease
Resource: http://gedipnet.bicnirrh.res.in/

Genes (156):
HBB, ADCY5, GPR35, JAK2, GPC1, COG4, TNPO3, ATM, DCN, BMP2, ANGPT1, INPP5E, MIR217, PHKA2, SPIB, CHRNA1, KRT8, FOS, PDGFB, MAP2K7, F5, IL12RB1, MPV17, SIRT1, CAVIN1,
TINF2, TERC, COL3A1, IL12A, DLL4, POU2AF1, RPGRIP1L, CYP7B1, NPHP3, HFE, IL4, FECH, EOGT, NHP2, NOP10, VMA22, SCARB2, MIR133A1, SFRP1, POLG, ATP8B1, JAG1, IRF5, TYMP, RBPJ,
NR1H4, LIPA, HJV, MPI, NOTCH1, DOCK6, ABCB11, TCF4, RRM2B, UROD, ALDOB, MMEL1, AGPAT2, WRAP53, TALDO1, BCS1L, ADRB2, GBE1, TFAM, GBA1, SLC25A13, FAH, SKIC2, NPR1, CYP19A1,
LGALS3, RTEL1, TLR4, ADRA2C, ABCB4, ARHGAP31, BSCL2, USB1, LEPR, TNF, COL1A2, TRMT5, DKC1, AMACR, ALMS1, CSF3, PARN, ALB, HSD3B7, THBS1, SLC40A1, ACVRL1, SMPD1, COL1A1, STAT3,
TMEM67, PTGS2, SFTPA2, TNFSF15, GDF2, TAC1, GPX4, SLC30A10, THG1L, CTC1, CAV1, KRT18, ITCH, AKT1, PIK3CG, ATP6AP1, CC2D2A, IL1RN, MST1, APOE, UTP4, GALT, LBR, SOD2, AP1S1,
ATP6AP2, SMAD4, IL1B, SPHK1, SLC7A7, PHKG2, SFTPC, CCND2, TFR2, ENG, DCDC2, SLC27A2, REN, SKIC3, HAMP, ADRA2A, PDGFD, KLK1, PPARG, IL21R, TGFB1, AGT, CTNNB1, PEX1, MUC5B,
ASS1, ATP7B, HMOX1, MIR21, AKR1D1, TERT

Gene list: Cirrhosis
